Compounds and their targets, Probes & Drugs
Organism: Homo sapiens

NONABINE: CNR1 (agonist; drug target)
ZCZ011: CNR1 (allosteric modulator; biochemical pActivity 6.6; cellular pActivity 7.02)
Org 27569: CNR1 (allosteric modulator; biochemical pActivity 6.85; cellular pActivity 6.49)
GAT211: CNR1 (allosteric modulator; biochemical pActivity 6.96; cellular pActivity 6.67); CNR2 (cellular pActivity 8.5)
GAT100: CNR1 (allosteric modulator; biochemical pActivity 7.06)
RVD-Hpα: CNR1 (allosteric modulator; biochemical pActivity 8.21); CNR2 (allosteric modulator; biochemical pActivity 7.3)
VCE-004.3: CNR1 (antagonist; biochemical pActivity 5.61); PPARG (agonist; biochemical pActivity 5.46); CNR2 (agonist; biochemical pActivity 6.69)
PMID26161824C70: CNR1 (antagonist; biochemical pActivity 8.15)
AM6538: CNR1 (antagonist; biochemical pActivity 8.34)
AM6545: CNR1 (antagonist; biochemical pActivity 8.48)
selonabant: CNR1 (antagonist; biochemical pActivity 8.64)
JD-5037: CNR1 (antagonist; biochemical pActivity 9.46)
Drinabant: CNR1 (antagonist; drug target)
AZD2207: CNR1 (antagonist; drug target)
PD243789: CNR1 (biochemical pActivity 10.0)
PD174760: CNR1 (biochemical pActivity 4.41); CNR2 (biochemical pActivity 9.44)
AM3102: CNR1 (biochemical pActivity 4.6); CNR2 (biochemical pActivity 4.58)
PD017026: CNR1 (biochemical pActivity 4.68); CNR2 (biochemical pActivity 4.68)
SEMIPLENAMIDE A: CNR1 (biochemical pActivity 4.71)
PD181271: CNR1 (biochemical pActivity 4.72)
SEMIPLENAMIDE B: CNR1 (biochemical pActivity 4.73)
SEMIPLENAMIDE G: CNR1 (biochemical pActivity 4.75)
?9-THC methyl ether : CNR1 (biochemical pActivity 5.0); CNR2 (biochemical pActivity 5.0)
Arachidonoyl amide: CNR1 (biochemical pActivity 5.02)
PD182628: CNR1 (biochemical pActivity 5.02); CNR2 (cellular pActivity 5.46)
ML191 Analog: CNR1 (biochemical pActivity 5.06); GPR55 (cellular pActivity 4.92)
PSB-CB5: CNR1 (biochemical pActivity 5.08); CNR2 (cellular pActivity 5.39); GPR18 (cellular pActivity 6.55)
ML191 Analog: CNR1 (biochemical pActivity 5.15); GPR55 (biochemical pActivity 5.02)
PD178903: CNR1 (biochemical pActivity 5.16)
N-(2-adamantyl)-N'-propylsulfamide: CNR1 (biochemical pActivity 5.18)
PD241986: CNR1 (biochemical pActivity 5.18; cellular pActivity 6.36)
N-(4-morpholinophenyl)docos-13-enamide: CNR1 (biochemical pActivity 5.19)
PD187005: CNR1 (biochemical pActivity 5.19)
PD179175: CNR1 (biochemical pActivity 5.2)
WAY-299420: CNR1 (biochemical pActivity 5.2); TP53 (biochemical pActivity 4.58)
N-(1-adamantyl)-N'-propylsulfamide: CNR1 (biochemical pActivity 5.22)
PI1: CNR1 (biochemical pActivity 5.22); NPSR1 (antagonist; biochemical pActivity 7.3; cellular pActivity 7.37)
AG-26: CNR1 (biochemical pActivity 5.25; cellular pActivity 6.02); FPR2 (agonist; biochemical pActivity 6.3; cellular pActivity 6.2)
PD221938: CNR1 (biochemical pActivity 5.26)
PD186837: CNR1 (biochemical pActivity 5.27)
